Organism: Homo sapiens
Source: Enrichr library CellMarker Augmented 2021
Set type: marker genes of a cell type
Resource: http://biocc.hrbmu.edu.cn/CellMarker/

Genes (13):
AMH, CALB2, CLU, DHH, GATA1, GATA4, HTR1A, INHBB, KITLG, KRT18, SHBG, SOX9, VIM

Gene set: Sertoli cell:Undefined
